F52C6.2
Caenorhabditis elegans, WormEnrichr library PPI Hubs BioGRID 2018

Set type: interaction partners of the named gene

Genes (11):
ikb-1, slfl-5, uso-1, C47D12.2, alp-1, ZK632.12, lec-1, ima-3, spr-5, pqn-54, ZK849.1
